Organism: Mus musculus (genes given as human orthologs)
Source: Harmonizome dataset MPO Gene-Phenotype Associations
Set type: phenotype
Association: gene-phenotype associations from phenotyping studies of knockout mice
Measurement: association by various assays depending on phenotype

Genes (2):
SIX1, FOXC1

Set: abnormal lacrimal gland development
aberrant formation or incomplete differentiation of the paired almond-shaped glands, one for each eye, that secrete the aqueous layer of the tear film; each lacrimal gland develops through branching morphogenesis regulated by FGF signaling; at E12.5, the conjunctival epithelium at the temporal side of the mouse eyes invades the Fgf10-expressing mesenchyme to form the initial lacrimal gland bud; the bud elongates posteriorly until E15.5 when secondary branching begins to establish the complex tubuloalveolar structure; this eventually gives rise to the mature lacrimal gland composed of numerous ducts, acini and connective tissue (Mammalian Phenotype Ontology, MP_0013331)
Link: http://www.informatics.jax.org/searches/Phat.cgi?id=MP:0013331
